non-syndromic X-linked intellectual disability 9
Caenorhabditis elegans, Alliance of Genome Resources disease annotations

A non-syndromic X-linked intellectual disability characterized by nonprogressive intellectual disability that has material basis in hemizygous mutation in the FTSJ1 gene on chromosome Xp11.23.

Identifier: DOID:0112034
Synonyms: FTSJ1-RELATED CONDITION; FTSJ1-RELATED DISORDERS; INTELLECTUAL DISABILITY, X-LINKED 9; MRX44; MRX9; XLID9
Parent terms: is a non-syndromic X-linked intellectual disability; is a X-linked recessive disease
Evidence codes: IEA electronic annotation

Associated genes (1):
- R74.7 (Putative tRNA (cytidine(32)/guanosine(34)-2'-O)-methyltransferase): implicated via orthology, IEA based on FTSJ1 (Hsa), Ftsj1 (Mmu), Trm7-32 (Dme), Trm7-34 (Dme)
